# PLACENTA NODE1337

Organism: Homo sapiens
Source: SignatureDB (Staudt laboratory)

Genes (5):
ADAM12, ALPP, PSG1, PSG3, PSG9
